Organism: Homo sapiens
Source: Enrichr library Rummagene transcription factors
Set type: gene sets mined from supplementary tables of open-access papers
Resource: https://rummagene.com/

Genes (46):
- ATG7 (autophagy related 7)
- TTC27 (tetratricopeptide repeat domain 27)
- ABCE1 (ATP binding cassette subfamily E member 1)
- MEIS3P1 (Meis homeobox 3 pseudogene 1)
- AACS (acetoacetyl-CoA synthetase)
- PRELID2 (PRELI domain containing 2)
- TPMT (thiopurine S-methyltransferase)
- RPP40 (ribonuclease P/MRP subunit p40)
- L3MBTL3 (L3MBTL histone methyl-lysine binding protein 3)
- GBP2 (guanylate binding protein 2)
- SLC2A6 (solute carrier family 2 member 6)
- GPN3 (GPN-loop GTPase 3)
- PPP1R15B (protein phosphatase 1 regulatory subunit 15B)
- SPRYD7 (SPRY domain containing 7)
- SPATS2 (spermatogenesis associated serine rich 2)
- MEIS3P2 (Meis homeobox 3 pseudogene 2)
- NECTIN2 (nectin cell adhesion molecule 2)
- DDX18 (DEAD-box helicase 18)
- GBP3 (guanylate binding protein 3)
- RUVBL1 (RuvB like AAA ATPase 1)
- UTP20 (UTP20 small subunit processome component)
- YOD1 (YOD1 deubiquitinase)
- DNAJC9 (DnaJ heat shock protein family (Hsp40) member C9)
- FLI1 (Fli-1 proto-oncogene, ETS transcription factor)
- ASAP1 (ArfGAP with SH3 domain, ankyrin repeat and PH domain 1)
- PPME1 (protein phosphatase methylesterase 1)
- GBP1 (guanylate binding protein 1)
- KIF21A (kinesin family member 21A)
- SAMD14 (sterile alpha motif domain containing 14)
- USB1 (U6 snRNA biogenesis phosphodiesterase 1)
- WEE1 (WEE1 G2 checkpoint kinase)
- SNX25 (sorting nexin 25)
- LRRC8D (leucine rich repeat containing 8 VRAC subunit D)
- CYCS (cytochrome c, somatic)
- OPN1SW (opsin 1, short wave sensitive)
- QPCT (glutaminyl-peptide cyclotransferase)
- SMS (spermine synthase)
- DCHS1 (dachsous cadherin-related 1)
- MCC (MCC regulator of Wnt signaling pathway)
- INPP5F (inositol polyphosphate-5-phosphatase F)
- POP1 (POP1 ribonuclease P/MRP subunit)
- PXYLP1 (2-phosphoxylose phosphatase 1)
- GRK3 (G protein-coupled receptor kinase 3)
- UCK2 (uridine-cytidine kinase 2)
- AASS (aminoadipate-semialdehyde synthase)
- MEIS3 (Meis homeobox 3)

Set: PMC10291819-13287 2023 3380 MOESM10 ESM.pdf-22-KCNIP3 KCNIP3
Study: PMC10291819
